# GRM6

Organism: Homo sapiens
Source: miEAA, miRTarBase mature

microRNAs (21):
hsa-miR-4722-3p, hsa-miR-619-5p, hsa-miR-6778-3p, hsa-miR-498-5p, hsa-miR-1976, hsa-miR-4279, hsa-miR-4438, hsa-miR-7151-3p, hsa-miR-1915-3p, hsa-miR-6814-5p, hsa-miR-6747-3p, hsa-miR-5089-5p, hsa-miR-6504-3p, hsa-miR-6840-3p, hsa-miR-582-3p, hsa-miR-4726-3p, hsa-miR-1306-5p, hsa-miR-150-5p, hsa-miR-6727-3p, hsa-miR-6764-5p, hsa-miR-6506-5p
